Organism: Homo sapiens
Source: Enrichr library PFOCR Pathways 2023
Set type: genes read from a pathway figure of a published paper
Resource: https://pfocr.wikipathways.org/

Genes (9):
TP63, CDKN2B, PTEN, NF1, TRP63, EGFR, MET, SRC, MDM2

Gene set: PMC3107100 F1
Study: PMC3107100
